peptide dopaminyltransferase activity
Rattus norvegicus, Gene Ontology annotations

Catalysis of the reaction: dopamine + L-glutaminyl-[protein] = 5-dopaminyl-L-glutamyl-[protein] + NH4+.

Identifier: GO:0120296
Parent terms: is a acyltransferase activity, transferring groups other than amino-acyl groups
Child terms with annotated genes: histone dopaminyltransferase activity (1)
Aspect: molecular function
Evidence codes: ISO sequence orthology; ISS sequence or structural similarity

Genes annotated directly (1):
- Tgm2 (transglutaminase 2): enables, ISS; ISO
